# Creutzfeldt-Jakob Syndrome

Organism: Homo sapiens
Source: Comparative Toxicogenomics Database

Marker or mechanism genes (13):
- ALDH1A1 (aldehyde dehydrogenase 1 family member A1): PMID 23349890
- H4C4 (H4 clustered histone 4): PMID 23349890
- ATF6 (activating transcription factor 6): PMID 23349890
- PRNP (prion protein (Kanno blood group)): PMID 12572668, 23349890
- SRD5A3 (steroid 5 alpha-reductase 3): PMID 23349890
- HLA-DQB1 (major histocompatibility complex, class II, DQ beta 1): OMIM 123400
- SNORD3A (small nucleolar RNA, C/D box 3A): PMID 23349890
- CPED1 (cadherin like and PC-esterase domain containing 1): PMID 23349890
- KLRC2 (killer cell lectin like receptor C2): PMID 23349890
- SNORA16B (small nucleolar RNA, H/ACA box 16B): PMID 23349890
- KRT73 (keratin 73): PMID 23349890
- MSL3B (MSL complex subunit 3B): PMID 23349890
- TUBB2A (tubulin beta 2A class IIa): PMID 23349890

Identifier: MESH:D007562
